# STAT5A (signal transducer and activator of transcription 5A) (part 2 of 4)

Organism: Homo sapiens
Source: TFLink, small- and large-scale evidence

Targets, continued:
EBNA1BP2, EBP, EBPL, ECD, ECE1, ECE2, ECH1, ECHDC1, ECHDC2, ECI1, ECI2, ECM2, ECPAS, ECSIT, ECT2, EDC3, EDC4, EDDM13, EDEM1, EDEM2, EDEM3, EDF1, EDN1, EDN2, EDRF1,
EEA1, EED, EEF1A1, EEF1A2, EEF1AKMT1, EEF1AKMT2, EEF1AKMT3, EEF1AKMT4, EEF1AKMT4-ECE2, EEF1B2, EEF1D, EEF1E1, EEF1E1-BLOC1S5, EEF2, EEF2K, EEF2KMT, EEFSEC, EEIG1, EEIG2, EEPD1, EFCAB11, EFCAB12, EFCAB13, EFCAB14, EFCAB5,
EFCAB6, EFCAB7, EFCAB8, EFCAB9, EFCC1, EFEMP2, EFHB, EFHC1, EFHC2, EFHD1, EFHD2, EFL1, EFNA1, EFNA3, EFNA4, EFNA5, EFNB1, EFR3B, EFTUD2, EGF, EGFL7, EGFL8, EGFR, EGLN2, EGLN3,
EGR1, EGR2, EGR4, EHBP1, EHBP1L1, EHD1, EHD3, EHD4, EHF, EHHADH, EHMT1, EHMT2, EI24, EID1, EID2B, EID3, EIF1, EIF1AD, EIF1AX, EIF1B, EIF2A, EIF2AK1, EIF2AK3, EIF2AK4, EIF2B1,
EIF2B2, EIF2B3, EIF2B4, EIF2B5, EIF2D, EIF2S1, EIF2S3, EIF3B, EIF3D, EIF3E, EIF3F, EIF3G, EIF3H, EIF3I, EIF3J, EIF3K, EIF3L, EIF3M, EIF4A1, EIF4A2, EIF4B, EIF4E, EIF4E2, EIF4E3, EIF4EBP1,
EIF4EBP3, EIF4ENIF1, EIF4G1, EIF4G2, EIF4G3, EIF4H, EIF5, EIF5A, EIF5A2, EIF5B, EIPR1, ELAC1, ELAC2, ELANE, ELAPOR1, ELAPOR2, ELAVL1, ELAVL4, ELF1, ELF2, ELF3, ELF4, ELFN1, ELK4, ELL,
ELL2, ELL3, ELMO1, ELMO2, ELMO3, ELMOD1, ELMOD2, ELMOD3, ELN, ELOA, ELOB, ELOC, ELOF1, ELOVL1, ELOVL2, ELOVL5, ELOVL6, ELOVL7, ELP1, ELP2, ELP3, ELP4, ELP5, ELP6, ELSPBP1,
EMB, EMC1, EMC10, EMC2, EMC3, EMC4, EMC6, EMC7, EMC8, EMC9, EMD, EME1, EME2, EMG1, EMID1, EMILIN1, EMILIN2, EML1, EML2, EML3, EML4, EML5, EML6, EMP1, EMP3,
EMSY, ENC1, ENDOD1, ENDOG, ENDOV, ENKD1, ENKUR, ENO1, ENO2, ENO3, ENO4, ENOPH1, ENOSF1, ENOX2, ENPP3, ENPP6, ENPP7, ENSA, ENTPD1, ENTPD4, ENTPD6, ENTR1, ENTREP1, ENY2, EOGT,
EOLA1, EOLA2, EP300, EP400, EP400P1, EPAS1, EPB41, EPB41L1, EPB41L2, EPB41L3, EPB41L4A, EPB41L4B, EPB41L5, EPB42, EPC1, EPC2, EPDR1, EPG5, EPHA1, EPHA2, EPHA3, EPHA4, EPHA5, EPHB2, EPHB3,
EPHB4, EPHX1, EPHX2, EPHX3, EPM2A, EPM2AIP1, EPN1, EPN2, EPO, EPOR, EPPK1, EPRS1, EPS15, EPS15L1, EPS8, EPS8L1, EPS8L2, EPSTI1, EPX, ERAL1, ERAP1, ERBB2, ERBB3, ERBIN, ERC1,
ERC2, ERCC1, ERCC2, ERCC3, ERCC4, ERCC5, ERCC6, ERCC6L2, ERCC8, ERF, ERFL, ERG28, ERGIC1, ERGIC2, ERGIC3, ERH, ERI1, ERI2, ERI3, ERICH3, ERICH6, ERICH6B, ERLEC1, ERLIN1, ERLIN2,
ERLN, ERMAP, ERMARD, ERMN, ERMP1, ERN1, ERO1A, ERO1B, ERP29, ERP44, ERRFI1, ERVK3-1, ERVV-1, ESAM, ESCO1, ESCO2, ESD, ESF1, ESPL1, ESPN, ESPNL, ESR1, ESR2, ESRP2, ESRRA,
ESS2, ESX1, ESYT1, ESYT2, ESYT3, ETF1, ETFA, ETFB, ETFDH, ETFRF1, ETHE1, ETNK1, ETNK2, ETNPPL, ETS2, ETV2, ETV3, ETV3L, ETV4, ETV5, ETV6, ETV7, EVA1A, EVA1C, EVI2B,
EVI5, EVI5L, EVL, EVPLL, EWSR1, EXD1, EXD2, EXD3, EXO1, EXO5, EXOC1, EXOC1L, EXOC2, EXOC3, EXOC3L1, EXOC4, EXOC5, EXOC6, EXOC7, EXOC8, EXOG, EXOSC1, EXOSC10, EXOSC2, EXOSC3,
EXOSC4, EXOSC5, EXOSC6, EXOSC7, EXOSC8, EXOSC9, EXPH5, EXT1, EXT2, EXTL2, EXTL3, EYA1, EYA2, EYA3, EYS, EZH1, EZH2, EZR, F11, F11R, F12, F13A1, F2RL3, F7, FA2H,
FAABTP, FAAH, FAAP100, FAAP20, FAAP24, FABP12, FABP5, FABP6, FADD, FADS1, FADS2, FADS3, FAF1, FAF2, FAH, FAHD1, FAHD2A, FAIM, FAIM2, FAM107B, FAM110A, FAM110C, FAM110D, FAM111A, FAM111B,
FAM114A2, FAM117A, FAM120A, FAM120AOS, FAM120B, FAM120C, FAM124A, FAM124B, FAM131A, FAM131B, FAM131C, FAM133B, FAM135A, FAM13A, FAM13B, FAM13C, FAM149B1, FAM151B, FAM156A, FAM161A, FAM162A, FAM162B, FAM167A, FAM168A, FAM168B,
FAM169A, FAM171A2, FAM174B, FAM174C, FAM177A1, FAM177B, FAM178B, FAM180A, FAM181A, FAM182B, FAM185A, FAM186B, FAM187A, FAM193A, FAM193B, FAM199X, FAM204A, FAM209A, FAM20C, FAM216A, FAM217A, FAM217B, FAM219A, FAM219B, FAM220A,
FAM221B, FAM222A, FAM222B, FAM227A, FAM227B, FAM228B, FAM229A, FAM229B, FAM234A, FAM234B, FAM241B, FAM32A, FAM3A, FAM3C, FAM3D, FAM43A, FAM43B, FAM47E, FAM53B, FAM53C, FAM76A, FAM76B, FAM78A, FAM81A, FAM86B1,
FAM89A, FAM8A1, FANCA, FANCB, FANCC, FANCD2, FANCG, FANCI, FANCL, FANCM, FANK1, FAP, FAR1, FARP1, FARP2, FARS2, FARSA, FASN, FASTK, FASTKD2, FASTKD3, FASTKD4, FASTKD5, FAU, FAXDC2,
FBF1, FBH1, FBL, FBLIM1, FBLN1, FBLN2, FBLN7, FBN1, FBN2, FBN3, FBP1, FBRS, FBRSL1, FBXL12, FBXL13, FBXL14, FBXL15, FBXL16, FBXL17, FBXL18, FBXL19, FBXL2, FBXL20, FBXL22, FBXL3,
FBXL4, FBXL5, FBXL6, FBXL8, FBXL9P, FBXO11, FBXO15, FBXO16, FBXO17, FBXO2, FBXO22, FBXO24, FBXO25, FBXO27, FBXO28, FBXO3, FBXO30, FBXO31, FBXO33, FBXO34, FBXO36, FBXO38, FBXO39, FBXO4, FBXO40,
FBXO41, FBXO42, FBXO43, FBXO44, FBXO45, FBXO46, FBXO48, FBXO5, FBXO7, FBXO8, FBXO9, FBXW11, FBXW2, FBXW4, FBXW5, FBXW7, FBXW8, FBXW9, FCAMR, FCER1A, FCER1G, FCER2, FCGR1A, FCGR1BP, FCGR2A,
FCGRT, FCHO1, FCHO2, FCHSD1, FCHSD2, FCMR, FCRL2, FCRL4, FCRL6, FCRLA, FCRLB, FCSK, FDFT1, FDPS, FDX2, FDXACB1, FDXR, FECH, FEM1A, FEM1B, FEM1C, FEN1, FER, FERMT1, FERMT2,
FERMT3, FERRY3, FES, FEV, FEZ1, FEZ2, FEZF1, FFAR1, FFAR2, FFAR4, FGD2, FGD3, FGD6, FGF1, FGF10, FGF11, FGF12, FGF17, FGF18, FGF21, FGF6, FGF7, FGF9, FGFR1, FGFR1OP2,
FGFR2, FGFR3, FGFRL1, FGGY, FGR, FH, FHAD1, FHDC1, FHIP1A, FHIP1B, FHIP2A, FHIP2B, FHL1, FHL2, FHL3, FHOD1, FIBCD1, FIBP, FICD, FIG4, FILIP1, FILIP1L, FIP1L1, FIRRM, FIS1,
FITM1, FITM2, FIZ1, FKBP10, FKBP11, FKBP14, FKBP15, FKBP1A, FKBP2, FKBP3, FKBP4, FKBP7, FKBP8, FKBPL, FKRP, FKSG49, FKTN, FLACC1, FLCN, FLI1, FLII, FLNB, FLNC, FLOT1, FLOT2,
FLRT3, FLT3, FLT3LG, FLVCR1, FLVCR2, FLYWCH1, FLYWCH2, FMC1, FMN1, FMN2, FMNL1, FMNL3, FMO3, FMO5, FMR1, FN1, FN3KRP, FNBP1, FNBP1L, FNBP4, FNDC1, FNDC11, FNDC3A, FNDC3B, FNDC4,
FNDC7, FNIP1, FNIP2, FNTA, FNTB, FOCAD, FOLR1, FOLR2, FOS, FOSB, FOSL1, FOSL2, FOXA1, FOXA3, FOXD1, FOXI1, FOXJ1, FOXJ2, FOXJ3, FOXK1, FOXK2, FOXL1, FOXL2, FOXM1, FOXN2,
FOXN3, FOXN4, FOXO1, FOXO3, FOXO4, FOXO6, FOXP1, FOXP4, FOXQ1, FOXRED1, FOXRED2, FPGS, FPGT, FPR1, FPR2, FPR3, FRA10AC1, FRAT1, FRAT2, FREM1, FREM3, FREY1, FRG1, FRMD3, FRMD4A,
FRMD4B, FRMD6, FRMD8, FRMPD4, FRRS1, FRS2, FRS3, FRY, FRYL, FRZB, FSAF1, FSCN1, FSCN2, FSCN3, FSD1, FSD1L, FSD2, FSIP2, FST, FSTL1, FSTL3, FSTL4, FTCDNL1, FTH1, FTL,
FTO, FTSJ1, FTSJ3, FUBP1, FUBP3, FUCA1, FUCA2, FURIN, FUS, FUT1, FUT2, FUT4, FUT7, FUZ, FXN, FXR1, FXR2, FXYD3, FXYD4, FXYD5, FXYD6, FXYD7, FYB2, FYCO1, FYN,
FYTTD1, FZD1, FZD2, FZD5, FZD6, FZD7, FZD9, FZR1, G2E3, G3BP1, G3BP2, G6PC3, G6PD, GAA, GAB1, GAB2, GAB3, GABARAP, GABARAPL1, GABARAPL2, GABBR1, GABBR2, GABPA, GABPB1, GABPB2,
GABRA1, GABRA2, GABRA4, GABRA5, GABRA6, GABRB1, GABRB2, GABRB3, GABRD, GABRE, GAD1, GADD45A, GADD45B, GADD45G, GADD45GIP1, GAK, GAL, GAL3ST1, GAL3ST3, GAL3ST4, GALC, GALE, GALK1, GALK2, GALM,
GALNS, GALNT1, GALNT10, GALNT11, GALNT12, GALNT13, GALNT14, GALNT15, GALNT16, GALNT17, GALNT2, GALNT4, GALNT5, GALNT6, GALNT7, GALNTL5, GALNTL6, GALT, GAMT, GANAB, GANC, GAPDH, GAPVD1, GAR1, GAREM1,
GAREM2, GARIN1B, GARIN4, GARIN5A, GARNL3, GARRE1, GARS1, GART, GAS2L1, GAS2L3, GAS6, GAS7, GASK1B, GAST, GATA1, GATA2, GATA3, GATA4, GATAD1, GATAD2A, GATAD2B, GATB, GATC, GATD1, GATM,
GBA1, GBA2, GBE1, GBF1, GBGT1, GBP4, GBX1, GC, GCA, GCAT, GCC1, GCC2, GCDH, GCFC2, GCGR, GCH1, GCHFR, GCK, GCKR, GCLC, GCLM, GCN1, GCNA, GCNT1, GCNT2,
GCNT3, GCSAM, GCSAML, GCSH, GDAP1, GDAP2, GDF1, GDF10, GDF11, GDF15, GDF2, GDF5, GDF5-AS1, GDF6, GDF9, GDI1, GDI2, GDPD1, GDPD3, GDPD4, GDPD5, GDPGP1, GEM, GEMIN2, GEMIN4,
GEMIN5, GEMIN6, GEMIN7, GEMIN8, GEN1, GET1, GET3, GET4, GFAP, GFER, GFI1, GFI1B, GFM1, GFM2, GFOD1, GFOD2, GFPT1, GFRA2, GFUS, GFY, GGA1, GGA2, GGA3, GGACT, GGCT,
GGCX, GGH, GGN, GGNBP2, GGPS1, GH1, GHDC, GHITM, GHR, GHRH, GHRL, GID4, GID8, GIGYF2, GIMAP2, GIMAP5, GIMAP6, GIMAP7, GIMAP8, GIN1, GINM1, GINS1, GINS3, GIPC1, GIPC2,
GIPC3, GIPR, GIT1, GIT2, GJB1, GJB3, GJC1, GK, GK5, GLB1, GLB1L, GLB1L3, GLCCI1, GLCE, GLDC, GLDN, GLE1, GLG1, GLI1, GLI4, GLIPR1, GLIPR2, GLIS2, GLMN, GLMP,
GLO1, GLOD4, GLRA1, GLRA3, GLRX, GLRX2, GLRX3, GLRX5, GLS, GLS2, GLT8D1, GLTP, GLUD1, GLUL, GLYATL1, GLYCTK, GLYR1, GM2A, GMCL1, GMDS, GMEB2, GMFB, GMFG, GMIP, GMNN,
GMPPA, GMPPB, GMPR2, GMPS, GNA11, GNA13, GNA14, GNA15, GNAI2, GNAI3, GNAL, GNAO1, GNAQ, GNAS, GNAT1, GNAT2, GNAZ, GNB1, GNB2, GNB3, GNB4, GNB5, GNE, GNG13, GNG2,
GNG3, GNG5, GNG7, GNG8, GNGT2, GNL1, GNL2, GNL3, GNLY, GNMT, GNPAT, GNPDA1, GNPNAT1, GNPTAB, GNPTG, GNRH2, GNS, GOLGA1, GOLGA2, GOLGA3, GOLGA4, GOLGA5, GOLGA7, GOLGA8B, GOLGB1,
GOLIM4, GOLM1, GOLM2, GOLPH3, GOLPH3L, GOLT1B, GON4L, GON7, GORAB, GORASP1, GORASP2, GOSR1, GOSR2, GOT1, GOT2, GP1BB, GP2, GP6, GPA33, GPAA1, GPAM, GPANK1, GPAT3, GPAT4, GPATCH11,
GPATCH2, GPATCH2L, GPATCH3, GPATCH4, GPATCH8, GPBAR1, GPBP1, GPBP1L1, GPC1, GPC2, GPC5, GPCPD1, GPD1L, GPD2, GPER1, GPHA2, GPHN, GPHRA, GPHRB, GPI, GPKOW, GPM6A, GPM6B, GPN1, GPN2,
GPN3, GPNMB, GPR107, GPR108, GPR132, GPR135, GPR137, GPR137B, GPR137C, GPR141, GPR143, GPR146, GPR15, GPR151, GPR152, GPR155, GPR156, GPR157, GPR160, GPR161, GPR162, GPR17, GPR171, GPR176, GPR18,
GPR180, GPR183, GPR25, GPR3, GPR34, GPR35, GPR37, GPR55, GPR62, GPR63, GPR68, GPR78, GPR84, GPRC5B, GPRC5C, GPRIN1, GPRIN2, GPS1, GPS2, GPSM1, GPSM2, GPSM3, GPT2, GPX1, GPX4,
GPX7, GRAMD1A, GRAMD1B, GRAMD1C, GRAMD2A, GRAMD2B, GRAMD4, GRAP2, GRB10, GRB2, GRB7, GREB1, GREB1L, GREM2, GREP1, GRHL1, GRHL2, GRHL3, GRHPR, GRIA1, GRID1, GRIK4, GRIK5, GRIN1, GRIN2A,
GRIN2C, GRIN2D, GRIP1, GRIPAP1, GRK1, GRK2, GRK3, GRK4, GRK5, GRK6, GRM2, GRM4, GRM6, GRM7, GRM8, GRN, GRPEL1, GRPR, GRWD1, GRXCR2, GSAP, GSDMA, GSDMB, GSDMC, GSDMD,
GSDME, GSE1, GSK3A, GSK3B, GSKIP, GSN, GSPT1, GSR, GSS, GSTA4, GSTCD, GSTK1, GSTM2, GSTO1, GSTO2, GSTP1, GSTZ1, GTF2A1, GTF2A1L, GTF2A2, GTF2B, GTF2E2, GTF2F1, GTF2F2, GTF2H1,
GTF2H3, GTF2H4, GTF2H5, GTF2IRD1, GTF3A, GTF3C1, GTF3C2, GTF3C3, GTF3C4, GTF3C5, GTF3C6, GTPBP1, GTPBP10, GTPBP2, GTPBP3, GTPBP4, GTPBP6, GTPBP8, GTSF1, GUCA1B, GUCD1, GUCY1A1, GUCY1A2, GUCY2D, GUF1,
GUK1, GULP1, GUSB, GVQW3, GXYLT1, GXYLT2, GYG1, GYPA, GYPB, GYPE, GYS1, GZF1, GZMM, H1-0, H1-10, H1-2, H1-3, H1-4, H1-5, H1-6, H1-8, H2AC1, H2AC11, H2AC12, H2AC14,
H2AC18, H2AC20, H2AC21, H2AC25, H2AC4, H2AC6, H2AC7, H2AJ, H2AX, H2AZ1, H2AZ2, H2BC1, H2BC11, H2BC12, H2BC13, H2BC14, H2BC15, H2BC17, H2BC18, H2BC21, H2BC26, H2BC3, H2BC4, H2BC5, H2BC9,
H3-3A, H3C1, H3C15, H4C1, H6PD, HACD2, HACD3, HACD4, HACE1, HACL1, HACL2, HADH, HADHA, HADHB, HAGH, HAGHL, HAL, HAND1, HAO2, HAPLN3, HAPSTR1, HARBI1, HARS1, HARS2, HAS1,
HAS2, HASPIN, HAT1, HAUS1, HAUS2, HAUS4, HAUS5, HAUS6, HAUS7, HAUS8, HAVCR2, HAX1, HBD, HBM, HBP1, HBS1L, HBZ, HCAR2, HCCS, HCFC1, HCFC1R1, HCK, HCLS1, HCN1, HCN3,
HCN4, HCST, HDAC1, HDAC10, HDAC11, HDAC2, HDAC3, HDAC4, HDAC5, HDAC6, HDAC7, HDAC8, HDAC9, HDDC2, HDDC3, HDGF, HDGFL2, HDHD2, HDHD3, HDHD5, HDIP1, HDLBP, HDX, HEATR1, HEATR3,
HEATR4, HEATR5A, HEATR5B, HEATR6, HEBP1, HEBP2, HECA, HECTD1, HECTD3, HECTD4, HECW2, HEG1, HELB, HELLS, HELQ, HELZ, HELZ2, HEMGN, HEMK1, HENMT1, HEPACAM2, HEPH, HERC1, HERC3, HERC4,
HERC5, HERC6, HERPUD1, HES1, HES2, HES6, HES7, HESX1, HEXA, HEXB, HEXD, HEXIM1, HEXIM2, HEY1, HEY2, HFE, HGD, HGFAC, HGH1, HGS, HGSNAT, HHAT, HHEX, HHIP, HHIPL2,
HHLA1, HHLA2, HIBADH, HIBCH, HIC1, HID1, HIF1A, HIF1AN, HIF3A, HIGD1A, HIGD2A, HIGD2B, HIKESHI, HILPDA, HINFP, HINT1, HINT2, HINT3, HIP1R, HIPK1, HIPK2, HIPK3, HIPK4, HIRA, HIRIP3,
HIVEP1, HIVEP3, HJURP, HJV, HK1, HK2, HK3, HLA-A, HLA-B, HLA-C, HLA-DMA, HLA-DMB, HLA-DOA, HLA-DPA1, HLA-DPB1, HLA-DRA, HLA-DRB1, HLA-F, HLCS, HLF, HLTF, HLX, HM13, HMBOX1, HMBS,
HMCES, HMCN2, HMG20A, HMG20B, HMGA1, HMGB1, HMGB2, HMGCL, HMGCR, HMGCS1, HMGN1, HMGN2, HMGN3, HMGN4, HMGN5, HMGXB3, HMGXB4, HMMR, HMOX1, HMOX2, HMX2, HMX3, HNF1B, HNF4G, HNRNPA0,
HNRNPA1, HNRNPA2B1, HNRNPA3, HNRNPAB, HNRNPC, HNRNPD, HNRNPDL, HNRNPF, HNRNPH1, HNRNPH3, HNRNPK, HNRNPL, HNRNPLL, HNRNPM, HNRNPR, HNRNPU, HNRNPUL1, HNRNPUL2, HNRNPUL2-BSCL2, HOMER1, HOMER2, HOMER3, HOMEZ, HOOK1, HOOK2,
HOOK3, HORMAD1, HORMAD2, HOXA1, HOXA10, HOXA13, HOXA6, HOXA9, HOXB13, HOXB2, HOXB3, HOXB5, HOXB6, HOXB9, HOXC10, HOXC4, HOXC5, HOXC6, HOXC9, HOXD1, HOXD13, HOXD3, HOXD9, HP1BP3, HPCAL1,
HPCAL4, HPD, HPN, HPRT1, HPS1, HPS3, HPS4, HPS5, HPSE2, HPX, HRAS, HRC, HRH1, HRH2, HRH4, HROB, HS1BP3, HS2ST1, HS3ST1, HS3ST3B1, HS3ST5, HS3ST6, HSBP1, HSBP1L1, HSCB,
HSD11B1, HSD11B1L, HSD17B10, HSD17B11, HSD17B4, HSD17B8, HSD3B7, HSDL2, HSF1, HSF2, HSF2BP, HSF4, HSH2D, HSP90AA1, HSP90AB1, HSP90B1, HSPA12A, HSPA13, HSPA14, HSPA1A, HSPA1B, HSPA1L, HSPA4, HSPA4L, HSPA5,
HSPA6, HSPA8, HSPA9, HSPB1, HSPB2, HSPB2-C11orf52, HSPB6, HSPBAP1, HSPBP1, HSPD1, HSPE1, HSPE1-MOB4, HSPG2, HSPH1, HTATIP2, HTATSF1, HTD2, HTN1, HTR1A, HTR2C, HTR3A, HTR3B, HTR3D, HTR3E, HTR5A,
HTR6, HTR7, HTRA2, HTRA3, HTT, HUS1, HUS1B, HUWE1, HYAL2, HYAL3, HYCC1, HYCC2, HYDIN, HYI, HYKK, HYLS1, HYOU1, HYPK, IAH1, IARS1, IARS2, IBA57, IBTK, ICA1, ICAM1,
ICAM2, ICAM3, ICAM4, ICAM5, ICE1, ICE2, ICMT, ICOS, ID1, ID2, ID3, IDE, IDH1, IDH2, IDH3A, IDH3B, IDH3G, IDI1, IDO2, IDS, IDUA, IER2, IER3, IER5, IER5L,
IFFO1, IFFO2, IFI16, IFI27, IFI27L1, IFI27L2, IFI30, IFI35, IFI6, IFIT1, IFIT2, IFITM1, IFITM10, IFITM2, IFITM3, IFNA1, IFNA14, IFNA2, IFNA5, IFNA8, IFNAR1, IFNAR2, IFNG, IFNGR2, IFNK,
IFRD1, IFRD2, IFT122, IFT140, IFT172, IFT20, IFT22, IFT25, IFT27, IFT38, IFT43, IFT46, IFT54, IFT56, IFT57, IFT70B, IFT74, IFT80, IFT81, IFTAP, IGDCC3, IGF1, IGF1R, IGF2BP1, IGF2BP3,
IGF2R, IGFBP6, IGFL2, IGFL3, IGFL4, IGFLR1, IGHA1, IGHD3-10, IGHJ3, IGHJ4, IGHJ5, IGHJ6, IGHM, IGHMBP2, IGHV3-11, IGHV3-21, IGHV4-4, IGHV6-1, IGLJ1, IGLJ3, IGLL5, IGLV1-47, IGLV1-51, IGLV2-18, IGLV3-10,
IGLV3-12, IGLV3-19, IGLV3-32, IGLV3-9, IGLV4-69, IGLV6-57, IGLV7-43, IGLV9-49, IGSF10, IGSF11, IGSF23, IGSF3, IGSF8, IGSF9B, IK, IKBIP, IKBKB, IKBKE, IKBKG, IKZF1, IKZF2, IKZF3, IKZF4, IKZF5, IL10,
IL10RA, IL10RB, IL11, IL11RA, IL12A, IL12RB1, IL15RA, IL16, IL17B, IL17D, IL17RC, IL17RD, IL17RE, IL18BP, IL18R1, IL18RAP, IL19, IL1B, IL1R1, IL1RAP, IL1RN, IL20RA, IL21, IL21R, IL22RA2,
IL23A, IL23R, IL24, IL2RA, IL2RB, IL2RG, IL31, IL31RA, IL32, IL33R, IL34, IL36R, IL38, IL3RA, IL4, IL40, IL4I1, IL4R, IL5, IL5RA, IL6, IL6R, IL6ST, IL7, IL7R,
IL9R, ILDR2, ILF2, ILF3, ILK, ILKAP, ILRUN, IMMP1L, IMMP2L, IMMT, IMP3, IMP4, IMPA1, IMPA2, IMPACT, IMPDH1, IMPDH2, IMPG1, INAFM1, INAVA, INCA1, INCENP, INF2, ING1, ING2,
ING3, ING4, ING5, INHA, INHBA, INHBE, INIP, INKA1, INKA2, INO80, INO80B, INO80B-WBP1, INO80C, INO80D, INO80E, INPP1, INPP4B, INPP5B, INPP5D, INPP5F, INPP5K, INPPL1, INS, INS-IGF2, INSC,
INSIG1, INSIG2, INSM1, INSR, INSRR, INTS1, INTS10, INTS11, INTS12, INTS13, INTS14, INTS15, INTS2, INTS3, INTS4, INTS5, INTS6, INTS6L, INTS7, INTS8, INTS9, INTU, INVS, IP6K1, IP6K2,
IPCEF1, IPMK, IPO11, IPO13, IPO4, IPO5, IPO7, IPO8, IQANK1, IQCB1, IQCE, IQCF3, IQCF5, IQCH, IQCK, IQCN, IQGAP1, IQGAP2, IQSEC1, IQSEC3, IQUB, IRAG2, IRAK3, IRAK4, IREB2,
IRF1, IRF2, IRF2BP1, IRF2BP2, IRF2BPL, IRF3, IRF4, IRF5, IRF7, IRF8, IRF9, IRGQ, IRS2, IRX5, IRX6, ISCA1, ISCA2, ISCU, ISG15, ISG20, ISG20L2, ISL2, ISLR, ISLR2, ISM1,
ISOC1, ISOC2, IST1, ISY1, ISYNA1, ITCH, ITFG1, ITFG2, ITGA1, ITGA11, ITGA2B, ITGA3, ITGA4, ITGA5, ITGA6, ITGA7, ITGA9, ITGAD, ITGAE, ITGAL, ITGAM, ITGAX, ITGB1, ITGB1BP1, ITGB1BP2,
ITGB2, ITGB3, ITGB3BP, ITGB4, ITGB5, ITGB7, ITGB8, ITIH4, ITK, ITLN1, ITLN2, ITM2A, ITM2B, ITM2C, ITPA, ITPK1, ITPKB, ITPKC, ITPR1, ITPR2, ITPRID2, ITPRIP, ITSN1, ITSN2, IVD,
IVNS1ABP, IWS1, IZUMO1, IZUMO2, IZUMO4, JADE1, JADE2, JAG1, JAG2, JAGN1, JAK2, JAK3, JAKMIP1, JAM2, JAM3, JAML, JARID2, JKAMP, JMJD1C, JMJD4, JMJD6, JMJD7, JMJD8, JMY, JOSD1,
JOSD2, JPH1, JPH2, JPT1, JPT2, JRK, JSRP1, JTB, JUN, JUNB, JUND, KALRN, KANK1, KANK2, KANK3, KANK4, KANSL1, KANSL1L, KANSL2, KANSL3, KARS1, KASH5, KAT14, KAT2B, KAT5,
KAT6A, KAT6B, KAT7, KAT8, KATNA1, KATNAL2, KATNB1, KATNBL1, KATNIP, KAZALD1, KAZN, KBTBD11, KBTBD12, KBTBD2, KBTBD3, KBTBD4, KBTBD6, KBTBD7, KBTBD8, KCMF1, KCNA2, KCNA7, KCNAB2, KCNC1, KCNC3,
KCNC4, KCND1, KCNE1, KCNE5, KCNF1, KCNG1, KCNH2, KCNH3, KCNH4, KCNIP1, KCNIP2, KCNJ14, KCNJ15, KCNJ16, KCNJ2, KCNJ5, KCNJ9, KCNK1, KCNK10, KCNK12, KCNK5, KCNK6, KCNK9, KCNMA1, KCNMB4,
KCNN1, KCNN3, KCNN4, KCNQ1, KCNQ2, KCNQ3, KCNQ4, KCNRG, KCNT2, KCNU1, KCP, KCTD1, KCTD10, KCTD11, KCTD12, KCTD14, KCTD15, KCTD16, KCTD17, KCTD18, KCTD19, KCTD2, KCTD20, KCTD21, KCTD3,
KCTD5, KCTD6, KCTD7, KCTD9, KDELR1, KDF1, KDM1A, KDM1B, KDM2A, KDM2B, KDM3A, KDM3B, KDM4A, KDM4B, KDM4C, KDM4D, KDM5A, KDM5B, KDM5C, KDM6B, KDM7A, KDM8, KDSR, KEAP1, KEL,
KHDC1, KHDC4, KHDRBS1, KHDRBS3, KHK, KHNYN, KHSRP, KIAA0232, KIAA0319, KIAA0319L, KIAA0408, KIAA0513, KIAA0586, KIAA0753, KIAA0825, KIAA0930, KIAA1143, KIAA1191, KIAA1217, KIAA1328, KIAA1586, KIAA1614, KIAA2012, KIAA2013, KICS2,
KIDINS220, KIF11, KIF12, KIF13A, KIF13B, KIF14, KIF15, KIF16B, KIF17, KIF18A, KIF18B, KIF1B, KIF1C, KIF20A, KIF20B, KIF21A, KIF22, KIF23, KIF25, KIF26B, KIF2A, KIF2C, KIF3A, KIF3B, KIF3C,
KIF4A, KIF5A, KIF5B, KIF6, KIF9, KIFAP3, KIFBP, KIFC1, KIFC2, KIFC3, KIN, KIR2DL3, KIR2DL4, KIR3DL2, KIR3DX1, KIRREL2, KIRREL3, KIT, KIZ, KLC1, KLC4, KLF1, KLF11, KLF13, KLF16,
KLF17, KLF2, KLF4, KLF5, KLF6, KLF7, KLF9, KLHDC1, KLHDC10, KLHDC2, KLHDC3, KLHDC4, KLHDC7A, KLHDC8A, KLHDC8B, KLHDC9, KLHL10, KLHL11, KLHL14, KLHL17, KLHL18, KLHL2, KLHL20, KLHL21, KLHL22,
KLHL23, KLHL24, KLHL26, KLHL27, KLHL28, KLHL29, KLHL3, KLHL30, KLHL35, KLHL42, KLHL5, KLHL6, KLHL7, KLHL8, KLHL9, KLK1, KLK14, KLK15, KLK2, KLK4, KLK6, KLK8, KLK9, KLLN, KLRC4,
KLRC4-KLRK1, KLRD1, KLRG1, KLRK1, KMO, KMT2A, KMT2B, KMT2C, KMT2D, KMT2E, KMT5A, KMT5B, KMT5C, KNL1, KNOP1, KNSTRN, KNTC1, KPNA1, KPNA2, KPNA3, KPNA4, KPNA5, KPNA6, KPNA7, KPNB1,
KPTN, KRABD2, KRABD3, KRABD5, KRAS, KRCC1, KREMEN2, KRI1, KRIT1, KRR1, KRT1, KRT10, KRT10-AS1, KRT13, KRT14, KRT15, KRT18, KRT19, KRT20, KRT25, KRT28, KRT3, KRT33A, KRT38, KRT5,
KRT7, KRT73, KRT77, KRT8, KRT80, KRT84, KRTAP10-10, KRTAP10-3, KRTAP10-4, KRTAP10-6, KRTAP10-7, KRTAP12-1, KRTAP12-4, KRTAP16-1, KRTAP21-3, KRTAP29-1, KRTAP4-3, KRTAP5-6, KRTAP9-1, KRTCAP2, KRTCAP3, KRTDAP, KSR1, KTI12, KTN1,
KXD1, KYAT1, KYAT3, L1CAM, L2HGDH, L3HYPDH, L3MBTL1, L3MBTL2, L3MBTL3, LACC1, LACTB, LACTB2, LAG3, LAIR1, LAIR2, LALBA, LAMA1, LAMA2, LAMA3, LAMA5, LAMB2, LAMB3, LAMC1, LAMC3, LAMP1,
LAMP2, LAMP3, LAMP5, LAMTOR1, LAMTOR2, LAMTOR3, LAMTOR4, LAMTOR5, LANCL1, LANCL2, LAP3, LAPTM4A, LAPTM4B, LAPTM5, LARGE1, LARGE2, LARP1, LARP1B, LARP4, LARP4B, LARP6, LARP7, LARS1, LARS2, LAS1L,
LASP1, LASP1NB, LAT, LAT2, LATS1, LATS2, LAX1, LBH, LBHD1, LBR, LCA5, LCE1C, LCE1F, LCK, LCMT1, LCMT2, LCN15, LCN6, LCN8, LCOR, LCORL, LCP1, LCP2, LDAF1, LDAH,
LDB1, LDB2, LDB3, LDHA, LDHB, LDLR, LDLRAD3, LDLRAD4, LDLRAP1, LEF1, LEKR1, LEMD1, LEMD2, LEMD3, LENEP, LENG8, LEO1, LEPR, LEPROT, LEPROTL1, LETM1, LETM2, LETMD1, LFNG, LGALS1,
LGALS12, LGALS2, LGALS3BP, LGALS4, LGALS7, LGALS8, LGALSL, LGI4, LGMN, LGR4, LGR6, LGSN, LHB, LHFPL2, LHFPL4, LHFPL5, LHFPL7, LHPP, LHX2, LHX3, LHX4, LHX9, LIAS, LIF, LIFR,
LIG1, LIG3, LIG4, LILRA1, LILRA2, LILRA4, LILRA6, LILRB1, LILRB3, LILRB4, LILRB5, LIMA1, LIMD1, LIMD2, LIME1, LIMK1, LIMK2, LIMS1, LIMS2, LIN28A, LIN37, LIN52, LIN54, LIN7B, LIN7C,
LIN9, LINC02694, LINC02898, LINC02914, LINC02961, LINC03042, LINGO1, LINS1, LIPA, LIPE, LIPM, LIPN, LIPT1, LIPT2, LITAF, LITAFD, LLGL2, LMAN1, LMAN2, LMAN2L, LMBR1, LMBR1L, LMBRD1, LMBRD2, LMF1,
LMF2, LMLN, LMNA, LMNB1, LMNB2, LMNTD1, LMNTD2, LMO1, LMO2, LMO3, LMO4, LMO7, LMO7DN, LMOD3, LMTK2, LMTK3, LMX1A, LNP1, LNPEP, LNPK, LNX2, LOC102723971, LOC112694756, LOC440313, LOC730098,
LONP1, LONP2, LONRF1, LONRF3, LOX, LOXL2, LOXL3, LPAR2, LPAR3, LPAR5, LPCAT1, LPCAT2, LPCAT3, LPCAT4, LPGAT1, LPIN2, LPL, LPO, LPP, LPXN, LRATD1, LRATD2, LRBA, LRCH3, LRCH4,
LRFN2, LRFN3, LRFN4, LRG1, LRGUK, LRIF1, LRIG1, LRIG2, LRIG3, LRMDA, LRP1, LRP10, LRP12, LRP1B, LRP2BP, LRP3, LRP5, LRP6, LRP8, LRPAP1, LRPPRC, LRR1, LRRC1, LRRC14, LRRC17,
LRRC2, LRRC20, LRRC23, LRRC25, LRRC27, LRRC28, LRRC30, LRRC32, LRRC34, LRRC36, LRRC37A, LRRC37A3, LRRC37B, LRRC3B, LRRC3C, LRRC40, LRRC41, LRRC42, LRRC43, LRRC45, LRRC46, LRRC47, LRRC49, LRRC53, LRRC56,
LRRC57, LRRC59, LRRC61, LRRC63, LRRC7, LRRC71, LRRC73, LRRC74A, LRRC74B, LRRC8B, LRRC8C, LRRC8D, LRRC8E, LRRCC1, LRRD1, LRRFIP1, LRRFIP2, LRRIQ3, LRRK1, LRRN1, LRSAM1, LRTM1, LRTM2, LRTOMT, LRWD1,
LSG1, LSM10, LSM11, LSM12, LSM14A, LSM2, LSM3, LSM4, LSM5, LSM6, LSM7, LSM8, LSP1, LSR, LSS, LST1, LTA, LTA4H, LTAP1, LTB, LTB4R, LTB4R2, LTBP1, LTBP2, LTBP3,
LTBP4, LTC4S, LTF, LTK, LTN1, LTO1, LTV1, LUC7L2, LUC7L3, LUM, LURAP1L, LUZP1, LUZP2, LXN, LY6D, LY6E, LY6G5C, LY6H, LY6K, LY75, LY86, LY9, LY96, LYAR, LYL1,
LYN, LYNX1, LYPD6B, LYPLA1, LYPLA2, LYPLAL1, LYRM2, LYRM4, LYRM7, LYSMD1, LYSMD4, LYST, LYVE1, LYZ, LYZL1, LYZL6, LZIC, LZTFL1, LZTR1, LZTS1, LZTS2, M1AP, M6PR, MAB21L1, MAB21L3,
MACC1, MACF1, MACIR, MACO1, MACROD1, MACROH2A1, MAD1L1, MAD2L1, MAD2L1BP, MAD2L2, MADCAM1, MADD, MAEA, MAF, MAF1, MAFF, MAFG, MAFK, MAG, MAGEB2, MAGEC3, MAGED1, MAGED2, MAGEF1, MAGI1,
MAGI2, MAGI3, MAGIX, MAGOH, MAGOHB, MAIP1, MAJIN, MAK, MAK16, MALSU1, MALT1, MAMDC4, MAML1, MAML2, MAML3, MAN1A1, MAN1A2, MAN1B1, MAN2A1, MAN2A2, MAN2B1, MAN2B2, MAN2C1, MANBA, MANBAL,
MANEAL, MANF, MANSC1, MAP1A, MAP1LC3B, MAP1LC3B2, MAP1S, MAP2, MAP2K1, MAP2K2, MAP2K3, MAP2K5, MAP2K6, MAP2K7, MAP3K1, MAP3K10, MAP3K11, MAP3K12, MAP3K13, MAP3K14, MAP3K15, MAP3K19, MAP3K2, MAP3K20, MAP3K21,
MAP3K4, MAP3K5, MAP3K6, MAP3K7, MAP3K7CL, MAP3K8, MAP3K9, MAP4, MAP4K1, MAP4K2, MAP4K3, MAP4K4, MAP4K5, MAP6, MAP6D1, MAP7, MAP7D1, MAP7D2, MAP7D3, MAPDA, MAPK1, MAPK10, MAPK11, MAPK12, MAPK13,
MAPK14, MAPK1IP1L, MAPK3, MAPK6, MAPK7, MAPK8, MAPK8IP3, MAPK9, MAPKAP1, MAPKAPK2, MAPKAPK3, MAPKAPK5, MAPKBP1, MAPRE1, MAPRE2, MAPRE3, MARCHF1, MARCHF10, MARCHF2, MARCHF3, MARCHF5, MARCHF6, MARCHF7, MARCHF8, MARCKSL1,
MARCO, MARF1, MARK2, MARK3, MARK4, MARS1, MARS2, MARVELD1, MASP1, MASP2, MAST1, MAST2, MAST3, MAST4, MASTL, MAT2A, MAT2B, MATCAP1, MATCAP2, MATK, MATN1, MATN2, MATN4, MATR3, MAU2,
MAX, MAZ, MB, MB21D2, MBD1, MBD2, MBD3, MBD3L1, MBD4, MBD5, MBD6, MBIP, MBL2, MBLAC2, MBNL1, MBNL2, MBNL3, MBOAT1, MBOAT2, MBOAT7, MBP, MBTD1, MBTPS1, MBTPS2, MC5R,
MCAM, MCAT, MCC, MCCC1, MCCC2, MCCD1, MCEE, MCEMP1, MCF2, MCF2L, MCF2L2, MCFD2, MCL1, MCM10, MCM2, MCM3, MCM3AP, MCM4, MCM5, MCM6, MCM7, MCM8, MCM9, MCMBP, MCMDC2,
MCOLN1, MCOLN2, MCPH1, MCRIP1, MCRIP2, MCRS1, MCTP1, MCTP2, MCTS1, MCUB, MCUR1, MDC1, MDFI, MDFIC, MDGA1, MDH1, MDH1B, MDH2, MDK, MDM2, MDM4, MDN1, MDP1, ME1, ME2,
MEA1, MEAF6, MEAK7, MECOM, MECR, MED10, MED11, MED12L, MED13, MED15, MED16, MED17, MED18, MED19, MED20, MED21, MED22, MED23, MED24, MED25, MED26, MED27, MED28, MED29, MED30,
MED31, MED4, MED6, MED7, MED8, MED9, MEF2A, MEF2B, MEF2C, MEF2D, MEGF10, MEGF11, MEGF6, MEGF8, MEI1, MEIG1, MEIKIN, MEIOB, MEIOC, MEIS1, MEIS2, MEIS3, MELK, MELTF, MEMO1,
MEN1, MEOX1, MEPCE, MESD, MEST, MET, METAP1, METAP1D, METAP2, METRNL, METTL1, METTL13, METTL14, METTL15, METTL16, METTL17, METTL18, METTL21A, METTL22, METTL23, METTL25, METTL25B, METTL26, METTL27, METTL2A,
METTL2B, METTL3, METTL4, METTL5, METTL6, METTL8, METTL9, MEX3A, MEX3B, MEX3C, MEX3D, MFAP1, MFAP3, MFAP3L, MFAP4, MFF, MFGE8, MFHAS1, MFN1, MFN2, MFNG, MFRP, MFSD1, MFSD11, MFSD12,
MFSD2A, MFSD2B, MFSD6, MFSD8, MGA, MGAT1, MGAT2, MGAT3, MGAT4A, MGAT4B, MGAT5, MGAT5B, MGLL, MGME1, MGMT, MGP, MGRN1, MGST3, MIA, MIA2, MIA3, MIB1, MIB2, MICAL1, MICAL2,
MICAL3, MICALL1, MICALL2, MICB, MICOS13, MICU1, MICU2, MICU3, MID1IP1, MIDEAS, MIDN, MIEF1, MIEF2, MIER1, MIER3, MIF, MIF4GD, MIGA1, MIGA2, MIIP, MILR1, MIMS1, MIMS2, MINDY1, MINDY2,
MINDY3, MINDY4B, MINK1, MINPP1, MIOS, MIOX, MIP, MIPEP, MIPOL1, MIR9-1HG, MIS12, MIS18A, MIS18BP1, MISFA, MISO1, MISP, MISP3, MITD1, MITF, MIX23, MIXL1, MKI67, MKKS, MKLN1, MKNK1,
MKNK2, MKRN1, MKRN2, MKRN3, MKS1, MLC1, MLEC, MLF2, MLH1, MLH3, MLKL, MLLT1, MLLT10, MLLT3, MLLT6, MLPH, MLST8, MLX, MLXIP, MLXIPL, MLYCD, MMAB, MMACHC, MMD, MME,
MMP11, MMP14, MMP15, MMP16, MMP19, MMP24OS, MMP25, MMRN2, MMS19, MMS22L, MMUT, MN1, MNAT1, MND1, MNDA, MNMIP1, MNS1, MNT, MNX1, MOAP1, MOB1A, MOB2, MOB3A, MOB3C, MOB4,
MOCS2, MOCS3, MOGAT2, MOGAT3, MOGS, MOK, MON1A, MON1B, MON2, MORC2, MORC3, MORF4L1, MORF4L2, MORN1, MORN2, MORN3, MORN5, MOSPD1, MOSPD3, MOV10, MPC1, MPC2, MPDU1, MPEG1, MPG,
MPHOSPH10, MPHOSPH6, MPHOSPH8, MPHOSPH9, MPI, MPLKIP, MPND, MPO, MPP1, MPP2, MPP7, MPPE1, MPPED1, MPRIP, MPST, MPV17, MPV17L2, MPZ, MPZL1, MPZL3, MR1, MRAS, MRC2, MRE11, MREG,
MRFAP1, MRFAP1L1, MRGBP, MRGPRX2, MRI1, MRM1, MRM3, MRNIP, MROH1, MROH2A, MROH2B, MROH5, MROH6, MROH7, MROH8, MROH9, MRPL1, MRPL10, MRPL11, MRPL12, MRPL13, MRPL14, MRPL15, MRPL16, MRPL17,
MRPL18, MRPL19, MRPL2, MRPL20, MRPL21, MRPL24, MRPL27, MRPL28, MRPL3, MRPL30, MRPL32, MRPL33, MRPL34, MRPL36, MRPL37, MRPL38, MRPL39, MRPL4, MRPL40, MRPL42, MRPL44, MRPL45, MRPL46, MRPL47, MRPL48
